mitotic cytokinesis
Nakaseomyces glabratus CBS 138, Gene Ontology annotations

A cell cycle process that results in the division of the cytoplasm of a cell after mitosis, resulting in the separation of the original cell into two daughter cells.

Identifier: GO:0000281
Synonyms: cytokinesis after mitosis
Parent terms: is a cytoskeleton-dependent cytokinesis; is a mitotic cell cycle process
Child terms with annotated genes: mitotic actomyosin contractile ring maturation (1); mitotic cytokinetic process (14); protein localization to mitotic actomyosin contractile ring (1)
Aspect: biological process
Evidence codes: IEA electronic annotation

Genes annotated directly: acts upstream of or within, IEA (8):
CAGL0K03487g, CAGL0J07172g, CAGL0F00517g, CAGL0C02453g, CAGL0G09735g, CAGL0L08338g, CAGL0J00693g, CAGL0F00671g

Further genes annotated to more specific terms (14):
CAGL0F07491g, CAGL0G10065g, CAGL0H10516g, CAGL0I09064g, CAGL0I09218g, CAGL0J08206g, CAGL0J08888g, CAGL0K02783g, CAGL0L07788g, CAGL0M11396g, CAP2, COF1, FKS1, SKT5
